Panel: Multiple pterygium syndrome_Fetal akinesia sequence
Species: Homo sapiens
Database: PanelApp Australia gene panels (green: diagnostic grade; amber: borderline; red: low evidence)
Description: This panel contains genes associated with severe perinatal disorders presenting with joint contractures, webbing and reduced fetal movements in particular those associated with: -fetal akinesia deformation sequence (FADS); -multiple pterygium syndromes; -lethal congenital contractures syndromes. Please also consider a broader range of neurological conditions covered by the Congenital Myasthenia, Myopathy - paediatric onset, Arthrogryposis and Neuropathy panels, as well as the Intellectual disability panel.
Parent terms: is a Dysmorphic and congenital abnormality syndromes

Genes on the panel (29):
- ADCY6 (adenylate cyclase 6): green, (biallelic; Lethal congenital contracture syndrome 8, MIM#	616287; MONDO:0014570) PMID:24319099 PMID:26257172
- ADGRG6 (adhesion G protein-coupled receptor G6): green, (biallelic; Lethal congenital contracture syndrome 9, MIM#	616503; MONDO:0014670) PMID:26004201 PMID:33820833
- AGRN (agrin): amber, (biallelic; Fetal akinesia sequence) PMID:31730230
- CDK5RAP3 (CDK5 regulatory subunit associated protein 3): amber, (biallelic; Neurodevelopmental disorder, MONDO:0700092, CDK5RAP3-related) PMID:42045457
- CHRNA1 (cholinergic receptor nicotinic alpha 1 subunit): green, (biallelic; Multiple pterygium syndrome, lethal type, MIM# 253290; MONDO:0009668) PMID:18252226
- CHRND (cholinergic receptor nicotinic delta subunit): green, (biallelic; Multiple pterygium syndrome, lethal type, MIM# 253290; MONDO:0009668) PMID:29399782 PMID:18252226
- CHRNE (cholinergic receptor nicotinic epsilon subunit): amber, (biallelic; Congenital myasthenia, multiple types)
- CHRNG (cholinergic receptor nicotinic gamma subunit): green, (biallelic; Escobar syndrome, MIM# 265000; Multiple pterygium syndrome, lethal type, MIM# 253290) PMID:16826520 PMID:16826531
- CNTNAP1 (contactin associated protein 1): green, (biallelic; Lethal congenital contracture syndrome 7, MIM#	616286; MONDO:0014569) PMID:24319099 PMID:28254648
- COLQ (collagen like tail subunit of asymmetric acetylcholinesterase): amber, (biallelic; Myasthenic syndrome, congenital, 5, MIM# 603034) PMID:9689136 PMID:9758617
- DNM2 (dynamin 2): red, (biallelic; Lethal congenital contracture syndrome 5, MIM#	615368) PMID:23092955
- DOK7 (docking protein 7): green, (biallelic; Fetal akinesia deformation sequence 3, MIM# 618389) PMID:19261599 PMID:31880392
- ERBB3 (erb-b2 receptor tyrosine kinase 3): amber, (biallelic; Lethal congenital contractural syndrome 2, MIM# 607598) PMID:17701904 PMID:31752936
- GBE1 (1,4-alpha-glucan branching enzyme 1): green, (biallelic; Glycogen storage disease IV, MIM# 232500) PMID:8613547 PMID:30303820
- GLDN (gliomedin): green, (biallelic; Lethal congenital contracture syndrome 11, MIM#	617194; MONDO:0014965) PMID:27616481 PMID:32812332
- GLE1 (GLE1 RNA export mediator): green, (biallelic; Lethal congenital contracture syndrome 1, MIM# 253310) PMID:18204449 PMID:22357925
- KIF21A (kinesin family member 21A): green, (biallelic; Arthrogryposis multiplex congenita, MONDO:0015168, KIF21A-related) PMID:37921537 PMID:34740919
- KLHL40 (kelch like family member 40): green, (biallelic; Nemaline myopathy 8, autosomal recessive, MIM# 615348) PMID:23746549 PMID:24960163
- MUSK (muscle associated receptor tyrosine kinase): green, (biallelic; Fetal akinesia deformation sequence 1, MIM# 208150; MONDO:0100101) PMID:25537362 PMID:25612909
- MYBPC1 (myosin binding protein C1): amber, (biallelic; Lethal congenital contracture syndrome 4, MIM#	614915) PMID:22610851 PMID:23873045
- MYBPC2 (myosin binding protein C2): red, (biallelic; Fetal akinesia; Hydrops) PMID:32732226
- NEK9 (NIMA related kinase 9): amber, (biallelic; Lethal congenital contracture syndrome 10, MIM# 617022) PMID:26908619 PMID:21271645
- NUP88 (nucleoporin 88): green, (biallelic; Fetal akinesia deformation sequence 4, MIM#	618393) PMID:30543681
- PIP5K1C (phosphatidylinositol-4-phosphate 5-kinase type 1 gamma): green, (biallelic; Lethal congenital contractural syndrome 3, MIM# 611369) PMID:17701898 PMID:37451268
- RAPSN (receptor associated protein of the synapse): green, (biallelic; Fetal akinesia deformation sequence 2, MIM# 618388) PMID:18179903 PMID:18252226
- RIPK4 (receptor interacting serine/threonine kinase 4): green, (biallelic; Popliteal pterygium syndrome, Bartsocas-Papas type, MIM# 263650) PMID:28940926 PMID:22197489
- RYR1 (ryanodine receptor 1): green, (biallelic; Fetal akinesia sequence) PMID:32655342 PMID:32097819
- TPM2 (tropomyosin 2): green, (both monoallelic and biallelic; Multiple pterygium syndrome) PMID:33558124 PMID:32092148
- ZBTB42 (zinc finger and BTB domain containing 42): amber, (biallelic; Lethal congenital contracture syndrome 6, MIM#	616248) PMID:25055871
